Organism: Dictyostelium discoideum
Source: Gene Ontology annotations
Aspect: molecular function
Evidence codes: IBA biological aspect of ancestor; IEA electronic annotation

Genes annotated directly (4):
- DDB_G0267504 (hypothetical protein): enables, IBA; IEA
- DDB_G0279183 (P-type ATPase): enables, IBA
- DDB_G0284849 (P-type ATPase): enables, IBA
- DDB_G0284955 (P-type ATPase): enables, IBA

GO term: polyamine transmembrane transporter activity
Enables the transfer of polyamines, organic compounds containing two or more amino groups, from one side of a membrane to the other.
Identifier: GO:0015203
Parent terms: is a transmembrane transporter activity
